TG(22:2(13Z,16Z)/14:1(9Z)/22:2(13Z,16Z))
Homo sapiens, Harmonizome dataset HMDB Metabolites of Enzymes

Link: http://www.hmdb.ca/metabolites/HMDB54411
Set type: metabolite
Association: protein-metabolite associations by manual literature curation
Measurement: association by literature curation

Genes (34):
MOGAT3 MOGAT2 APOC3 PNPLA3 PLB1 LIPC CPT1B SLC27A1 LIPG CPT2 CEL APOB MGLL APOE MTTP P4HB PNPLA4 CD36 CETP LPL PNLIPRP1 LIPF APOA5 CES1 MOGAT1
APOA4 APOA1 CPT1A DGAT2 PNLIP DGAT1 LIPE LIPA PNLIPRP2
